Organism: Homo sapiens
Source: Human Phenotype Ontology gene annotations

Genes with this phenotype in their diseases (8):
- ARHGEF15 (Rho guanine nucleotide exchange factor 15): brain small vessel disease 5 with osteoporosis (OMIM:621331, 7/7)
- COL4A1 (collagen type IV alpha 1 chain): autosomal dominant familial hematuria-retinal arteriolar tortuosity-contractures syndrome (OMIM:611773, 4/9); HANAC syndrome (ORPHA:73229, occasional)
- COLGALT1 (collagen beta(1-O)galactosyltransferase 1): brain small vessel disease 3 (OMIM:618360, 1/2)
- HTRA1 (HtrA serine peptidase 1): cerebral arteriopathy, autosomal recessive, with subcortical infarcts and leukoencephalopathy 2 (OMIM:600142, 1/1); cerebral arteriopathy, autosomal dominant, with subcortical infarcts and leukoencephalopathy, type 2 (OMIM:616779, 10/11)
- NAGA (alpha-N-acetylgalactosaminidase): alpha-N-acetylgalactosaminidase deficiency type 2 (OMIM:609242, 1/1)
- NIT1 (nitrilase 1): brain small vessel disease 4 (OMIM:621313, 3/3)
- NOTCH3 (notch receptor 3): CADASIL (ORPHA:136, very frequent); cerebral arteriopathy, autosomal dominant, with subcortical infarcts and leukoencephalopathy, type 1 (OMIM:125310, 7/9)
- PIK3C2A (phosphatidylinositol-4-phosphate 3-kinase catalytic subunit type 2 alpha): oculocerebrodental syndrome (OMIM:618440, 1/3)

Genes in whose patients this phenotype was looked for and not seen (1):
- LAMB1 (laminin subunit beta 1): adult-onset leukoencephalopathy without lacunae (OMIM:621424, 0/5)

Phenotype: Lacunar stroke
A stroke related to a small infarct (2-20 mm in diameter) in the deep cerebral white matter, basal ganglia, or pons, that is presumed to result from the occlusion of a single small perforating artery supplying the subcortical areas of the brain.
Identifier: HP:0032325
Parent terms: is a Ischemic stroke
